Organism: Homo sapiens
Source: HGNC gene groups

Members (5):
DRD2, DRD4, DRD3, DRD1, DRD5

Gene group: Dopamine receptors (DRD)
Dopamine receptors are a class of G protein-coupled receptors that are prominent in the vertebrate central nervous system (CNS). The neurotransmitter dopamine is the primary endogenous ligand for dopamine receptors.  Dopamine receptors are implicated in many neurological processes, including motivation, pleasure, cognition, memory, learning, and fine motor control, as well as modulation of neuroendocrine signaling. Abnormal dopamine receptor signaling and dopaminergic nerve function is implicated in several neuropsychiatric disorders. Thus, dopamine receptors are common neurologic drug targets; antipsychotics are often dopamine receptor antagonists while psychostimulants are typically indirect agonists of dopamine receptors.
Identifier: HGNC group 181
Parent terms: subgroup of Amine receptors
